TG(20:2n6/24:0/20:2n6)
Homo sapiens, Harmonizome dataset HMDB Metabolites of Enzymes

Link: http://www.hmdb.ca/metabolites/HMDB53342
Set type: metabolite
Association: protein-metabolite associations by manual literature curation
Measurement: association by literature curation

Genes (34):
LIPE LPL PNLIPRP2 LIPA MTTP CPT2 CPT1A CETP PNLIPRP1 APOB CES1 PLB1 DGAT1 APOA4 APOE P4HB CPT1B PNLIP LIPG MOGAT3 CEL MGLL APOA1 MOGAT1 APOA5
DGAT2 APOC3 CD36 PNPLA3 SLC27A1 LIPC PNPLA4 MOGAT2 LIPF
